Lymphoma_Armstrong02_100genes_OverExpressed
Homo sapiens, GeneSigDB

SuppTable 2. Relatively overexpressed genes in MLL compared to ALL Listed above are the top 100 genes that are relatively overexpressed in MLL compared to ALL and their corresponding accession numbers.

Tissue: Lymphoma
Study organism: Human
Platform: affy_HG-U95Av2
Source paper: PMID 11731795, SuppTable21

Genes (83):
TES, CRABP2, TAGLN2, CSTA, KCNAB2, LMO2, ANXA2, BASP1, LGALS1, GRB2, AHNAK, SPN, TYROBP, SAMHD1, DAD1, PER1, HOXA9, QPRT, SERPINB8, ARL4A, CCNH, ITPA, NLRP3, MLC1, TSPO,
LMNA, RNASE3, ATP2B3, PTX3, CD44, HOXA5, LILRA1, MAP7, LILRB1, GPR183, PRRX1, TRIOBP, AL928654.7, ADAM10, MBNL1, PLD1, MRPL33, FLNA, GALC, AHR, MT1G, RNASE2, AC005522.1, MED13L, PALLD,
EMP3, MT1H, MT1B, CYB5R3, ABR, GLUD1, PTPRC, EGR1, SLC75A1, CCNA1, CYB561D2, KLRK1, BCAT1, MAP2K6, FEZ1, CLEC11A, ABTB2, IGFBP7, CACNA1F, PROM1, SRGN, TBC1D8, HNRNPH2, VCAN, SERPINB1,
S100A4, SLC1A4, MT1E, S100A10, FLT3, PLXNC1, ANXA1, CSPG4
